# negative regulation of bone trabecula formation (GO:1900155)

Organism: Homo sapiens
Source: miEAA, GO Annotations indirect mature

microRNAs (18):
- hsa-miR-6740-5p
- hsa-let-7a-3p
- hsa-miR-4778-3p
- hsa-miR-124-3p
- hsa-miR-381-3p
- hsa-miR-203a-3p
- hsa-let-7b-3p
- hsa-miR-300
- hsa-miR-27a-5p
- hsa-miR-8485
- hsa-miR-511-3p
- hsa-miR-98-3p
- hsa-miR-100-3p
- hsa-miR-603
- hsa-miR-4659b-3p
- hsa-miR-4659a-3p
- hsa-let-7f-1-3p
- hsa-miR-4666a-3p
